Relations of Homo sapiens ACLY in curated interaction databases, through Pathway Commons

ACLY interacts with AAK1 (IntAct/BioGRID) [PMID 32707033]; AAR2 (BioGRID) [PMID 28515276]; ABCE1 (BioGRID) [PMID 35831314]; ACE2 (BioGRID) [PMID 36057605]; ACTB (BioGRID) [PMID 35831314]; ADSL (BioGRID) [PMID 35831314]; AGR2 (BioGRID) [PMID 30575818]; AGRN (BioGRID) [PMID 29872149]; AHCY (IntAct) [PMID 28877994]; AHSA1 (BioGRID) [PMID 26693507]; AIMP2 (BioGRID) [PMID 35546148]; ALDH1B1 (BioGRID) [PMID 35831314]; ALDH9A1 (BioGRID) [PMID 35831314]; AMPD2 (BioGRID) [PMID 31536960]; ANKRD55 (BioGRID) [PMID 31620119]; ANXA2 (BioGRID) [PMID 35831314]; APP (BioGRID) [PMID 21832049]; AR (BioGRID) [PMID 35785414]; ARCN1 (BioGRID) [PMID 35831314]; ARF6 (IntAct) [PMID 17353931]; ARHGAP1 (BioGRID) [PMID 35831314]; ARHGAP24 (BioGRID) [PMID 36168627]; ARMC5 (BioGRID) [PMID 35687106]; ASB15 (BioGRID) [PMID 24337577]; ASXL1 (BioGRID) [PMID 32683582].
ACLY interacts with ATF6 (IntAct/BioGRID) [PMID 25609649]; ATP1A1 (BioGRID) [PMID 35681168]; ATP5F1B (BioGRID) [PMID 35831314]; ATXN10 (BioGRID) [PMID 24981860]; ATXN3 (BioGRID) [PMID 29111377, 30455355]; BAG3 (BioGRID) [PMID 22863883]; BAP1 (BioGRID) [PMID 35446349]; BCAR3 (IntAct) [PMID 17353931]; BIRC3 (BioGRID) [PMID 30948266]; BRCA1 (BioGRID) [PMID 26831064]; BRD4 (BioGRID) [PMID 31239290]; BRF1 (BioGRID) [PMID 30413534]; C9orf78 (BioGRID) [PMID 35241646]; CALD1 (BioGRID) [PMID 35831314]; CAND1 (IntAct/BioGRID) [PMID 21145461]; CAPN1 (BioGRID) [PMID 35831314]; CAPZA1 (BioGRID) [PMID 35831314]; CARM1 (BioGRID) [PMID 35831314]; CARMIL1 (BioGRID) [PMID 35831314]; CAST (BioGRID) [PMID 35831314]; CBLL1 (IntAct/BioGRID) [PMID 36266428]; CBX3 (BioGRID) [PMID 35831314]; CCDC8 (BioGRID) [PMID 24711643]; CCNA1 (IntAct) [PMID 17353931]; CCNF (BioGRID) [PMID 33729478, 36114006].
ACLY interacts with CCT2 (BioGRID) [PMID 35831314]; CCT3 (BioGRID) [PMID 35831314]; CCT5 (BioGRID) [PMID 35831314]; CCT7 (BioGRID) [PMID 35831314]; CCT8 (BioGRID) [PMID 35831314]; CD274 (BioGRID) [PMID 36376293]; CDC37 (BioGRID) [PMID 35831314]; CDKN2A (IntAct/BioGRID) [PMID 17955473]; CFTR (IntAct/BioGRID) [PMID 26618866, 29924966, 36012204]; CHMP4C (BioGRID) [PMID 31586073]; CIC (BioGRID) [PMID 25277207]; CKAP5 (BioGRID) [PMID 35831314]; COLGALT1 (BioGRID) [PMID 35831314]; COPZ1 (BioGRID) [PMID 35831314]; CRY1 (BioGRID) [PMID 25756610]; CRY2 (BioGRID) [PMID 25756610]; CS (BioGRID) [PMID 26344197]; CSE1L (BioGRID) [PMID 35831314]; CTH (BioGRID) [PMID 26344197]; CTIF (BioGRID) [PMID 33783327]; CTNNA1 (BioGRID) [PMID 35831314]; CTNNB1 (BioGRID) [PMID 27684187]; CTTN (IntAct/BioGRID) [PMID 28877994, 35831314]; CUL2 (IntAct/BioGRID) [PMID 21145461, 35831314]; CUL3 (IntAct/BioGRID) [PMID 21145461, 27664236, 35563538].
ACLY interacts with CUL5 (BioGRID) [PMID 35831314]; CUL7 (BioGRID) [PMID 24711643]; CYLD (BioGRID) [PMID 31067453]; DBNL (BioGRID) [PMID 35831314]; DDB1 (BioGRID) [PMID 35831314]; DDIAS (BioGRID) [PMID 28079882]; DERL1 (BioGRID) [PMID 28137758]; DHX15 (BioGRID) [PMID 35831314]; DIAPH1 (BioGRID) [PMID 35831314]; DNAJC9 (BioGRID) [PMID 35831314]; DNM1L (IntAct/BioGRID) [PMID 29128334]; DPF2 (BioGRID) [PMID 28533407]; DSP (BioGRID) [PMID 35831314]; DUSP13A (BioGRID) [PMID 27432908]; DUSP13B (BioGRID) [PMID 27432908]; DUSP28 (BioGRID) [PMID 28675297]; ECT2 (BioGRID) [PMID 31586073]; EEF1D (BioGRID) [PMID 26344197]; EFTUD2 (BioGRID) [PMID 28515276]; EIF4A1 (BioGRID) [PMID 27664236]; EIF4G1 (BioGRID) [PMID 35831314]; ELAVL1 (BioGRID) [PMID 35831314]; EMC1 (BioGRID) [PMID 27342126]; EP300 (BioGRID) [PMID 30110629, 33742100]; EPB41L2 (BioGRID) [PMID 35831314].
ACLY interacts with ERO1A (BioGRID) [PMID 35831314]; EZH2 (BioGRID) [PMID 36517590]; FASN (BioGRID) [PMID 35831314]; FBXO43 (BioGRID) [PMID 34645483]; FBXW7 (BioGRID) [PMID 25720964, 29346117]; FGD5 (BioGRID) [PMID 33762435]; FLNC (BioGRID) [PMID 35831314]; FN1 (IntAct/BioGRID) [PMID 19738201]; FXR1 (IntAct/BioGRID) [PMID 21653829]; GABARAPL1 (BioGRID) [PMID 29149599]; GANAB (BioGRID) [PMID 35831314]; GAPDH (BioGRID) [PMID 35831314]; GET4 (BioGRID) [PMID 35831314]; GSK3B (IntAct/BioGRID/HPRD) [PMID 10653665, 17353931, 30711629]; GTF2I (BioGRID) [PMID 35831314]; HDAC5 (BioGRID) [PMID 21081666]; HDAC6 (BioGRID) [PMID 35676659]; HELLS (BioGRID) [PMID 31417184]; HEXIM1 (BioGRID) [PMID 29845934]; HGS (BioGRID) [PMID 19019082]; HMGN5 (BioGRID) [PMID 35271311]; HNF4A (BIND) [PMID 14988562]; HNRNPA2B1 (BioGRID) [PMID 35831314]; HNRNPA3 (BioGRID) [PMID 35831314]; HNRNPC (BioGRID) [PMID 35831314].
ACLY interacts with HNRNPD (BioGRID) [PMID 35831314]; HNRNPF (BioGRID) [PMID 35831314]; HNRNPH1 (BioGRID) [PMID 27664236]; HNRNPK (BioGRID) [PMID 26344197, 35831314]; HSF1 (BioGRID) [PMID 36339263]; HSPA1A (BioGRID) [PMID 35831314]; HSPA1B (BioGRID) [PMID 35831314]; HSPA6 (BioGRID) [PMID 35831314]; HSPA7 (BioGRID) [PMID 35831314]; HSPA8 (BioGRID) [PMID 27664236]; HTT (IntAct/BioGRID) [PMID 25959826]; HUWE1 (BioGRID) [PMID 25147182]; IFI16 (BioGRID) [PMID 31665637]; IKBKE (IntAct/BioGRID) [PMID 17353931]; IMPDH2 (BioGRID) [PMID 35831314]; INPPL1 (BioGRID) [PMID 35271311]; IPO5 (BioGRID) [PMID 35831314]; IRAK1 (IntAct/BioGRID) [PMID 32707033]; ISG15 (BioGRID) [PMID 16009940, 33024031]; JUN (IntAct) [PMID 25609649]; KARS1 (BioGRID) [PMID 35831314]; KAT2B (BioGRID) [PMID 23932781]; KCTD9 (BioGRID) [PMID 36055981]; KHDRBS1 (BioGRID) [PMID 35831314]; KIF14 (BioGRID) [PMID 31586073].
ACLY interacts with KIF23 (BioGRID) [PMID 31586073]; KLHL25 (BioGRID) [PMID 27664236, 33961781]; KPNA2 (BioGRID) [PMID 22863883]; KPNA4 (BioGRID) [PMID 22863883]; KRT18 (BioGRID) [PMID 35831314]; L3MBTL2 (IntAct/BioGRID) [PMID 24981860]; LARP7 (BioGRID) [PMID 29845934]; LGALS9 (BioGRID) [PMID 31995728]; LMBR1L (BioGRID) [PMID 31073040]; LMNA (BioGRID) [PMID 35831314]; LRRK2 (IntAct) [PMID 24725412, 31046837]; MAGED2 (BioGRID) [PMID 22863883]; MAP1LC3B (BioGRID) [PMID 29149599]; MAPK15 (IntAct/BioGRID) [PMID 32707033]; MAPT (IntAct) [PMID 35063084]; MARS1 (BioGRID) [PMID 35831314]; MAT2A (BioGRID) [PMID 35831314]; MAX (BioGRID) [PMID 24981860]; MCM2 (BioGRID) [PMID 22863883]; MCM6 (BioGRID) [PMID 22863883]; MCM7 (BioGRID) [PMID 27664236]; MOB3C (BioGRID) [PMID 37536630]; MSX2 (BioGRID) [PMID 35356984]; MYC (BioGRID) [PMID 29467282, 35013218, 36424410]; MYCN (BioGRID) [PMID 35013218].
ACLY interacts with MYLK (IntAct/BioGRID) [PMID 32707033]; MYLK4 (IntAct/BioGRID) [PMID 32707033]; NAA40 (BioGRID) [PMID 33916271]; NAPA (IntAct) [PMID 28877994]; NAPG (IntAct) [PMID 28877994]; NAPRT (BioGRID) [PMID 26344197]; NCL (BioGRID) [PMID 22863883, 35831314]; NEK7 (IntAct/BioGRID) [PMID 32707033]; NME2 (IntAct/BioGRID) [PMID 17353931, 27664236]; NR2C2 (BioGRID) [PMID 30463901]; NRAS (BioGRID) [PMID 35831314]; NSUN2 (BioGRID) [PMID 35831314]; NTRK1 (BioGRID) [PMID 25921289]; NUCKS1 (BioGRID) [PMID 35831314]; NUDC (BioGRID) [PMID 35831314]; NUDCD1 (IntAct) [PMID 29021621]; NUP107 (IntAct/BioGRID) [PMID 26496610]; NUP210L (BioGRID) [PMID 26344197]; NUPR1 (BioGRID) [PMID 32780723]; OBSL1 (BioGRID) [PMID 24711643]; OPTN (BioGRID) [PMID 33545068]; OTUB1 (IntAct/BioGRID) [PMID 26752685, 35831314]; PAGE4 (BioGRID) [PMID 32698014]; PAK4 (IntAct) [PMID 29100370]; PAK6 (IntAct/BioGRID) [PMID 32707033].
ACLY interacts with PCNA (BioGRID) [PMID 35831314]; PDIA3 (BioGRID) [PMID 35831314]; PEPD (BioGRID) [PMID 35831314]; PGR (IntAct) [PMID 33846359]; PHGDH (IntAct) [PMID 28877994]; PHLPP1 (BioGRID) [PMID 33397691]; PIH1D1 (BioGRID) [PMID 28515276]; PIM3 (IntAct/BioGRID) [PMID 32707033]; PINK1 (BioGRID) [PMID 31300519]; PITRM1 (BioGRID) [PMID 35831314]; PKM (BioGRID) [PMID 35831314]; PLEKHA4 (BioGRID) [PMID 31091453]; PLEKHA7 (IntAct) [PMID 28877994]; PLEKHG6 (IntAct/BioGRID) [PMID 32203420]; PLK1 (IntAct/BioGRID) [PMID 32707033]; PLOD1 (BioGRID) [PMID 35831314]; PPP1CA (BioGRID) [PMID 29669786]; PPP2R1A (IntAct/BioGRID) [PMID 28330616, 35831314]; PPP2R2A (IntAct/BioGRID) [PMID 28330616]; PPP2R2B (IntAct/BioGRID) [PMID 28330616]; PPP2R2C (IntAct/BioGRID) [PMID 28330616]; PPP2R2D (IntAct/BioGRID) [PMID 28330616]; PPP6C (BioGRID) [PMID 22863883]; PPT1 (BioGRID) [PMID 26217791]; PRKAB1 (IntAct/BioGRID) [PMID 17353931].
ACLY interacts with PRKACA (HPRD) [PMID 10653665]; PRKCZ (IntAct/BioGRID) [PMID 32707033]; PRKD1 (IntAct/BioGRID) [PMID 31980649]; PRKN (BioGRID) [PMID 32929329, 35256949, 35509820]; PRMT1 (BioGRID) [PMID 22863883, 34728620]; PRPF19 (BioGRID) [PMID 35271311]; PSMC3 (BioGRID) [PMID 35831314]; PSMC6 (BioGRID) [PMID 35831314]; PSMD10 (BioGRID) [PMID 35831314]; PSMD12 (BioGRID) [PMID 35831314]; PSMD13 (BioGRID) [PMID 35831314]; PSMD14 (BioGRID) [PMID 35831314]; PSMD6 (BioGRID) [PMID 35831314]; PTPN11 (BioGRID) [PMID 35831314]; PYGB (BioGRID) [PMID 26344197, 35831314]; RAB1A (BioGRID) [PMID 35831314]; RAF1 (BioGRID) [PMID 36244648]; RAN (BioGRID) [PMID 35831314]; RBM39 (BioGRID) [PMID 28302793]; RBM4B (BioGRID) [PMID 35831314]; RBMX (BioGRID) [PMID 35831314]; RBX1 (BioGRID) [PMID 35831314]; RCC2 (BioGRID) [PMID 35831314]; RECQL4 (BioGRID) [PMID 29229926]; RIOK1 (BioGRID) [PMID 21081503].
ACLY interacts with RIPK4 (IntAct/BioGRID) [PMID 26972000]; RMC1 (IntAct/BioGRID) [PMID 33144569]; RNF123 (BioGRID) [PMID 29676528]; RPE (BioGRID) [PMID 26344197]; RPN1 (IntAct) [PMID 28877994]; RPRD1B (IntAct) [PMID 28877994]; RPS2 (BioGRID) [PMID 35831314]; RPS3 (BioGRID) [PMID 27664236]; RPSA (IntAct) [PMID 28877994]; RRBP1 (IntAct/BioGRID) [PMID 28877994, 35831314]; RSPRY1 (IntAct) [PMID 28877994]; RUFY1 (BioGRID) [PMID 36282215]; RUVBL1 (BioGRID) [PMID 35831314]; RYBP (IntAct) [PMID 34316702]; SAFB (IntAct) [PMID 28877994]; SAR1B (BioGRID) [PMID 35271311]; SDC4 (IntAct) [PMID 28877994]; SDHA (BioGRID) [PMID 26344197]; SDHB (BioGRID) [PMID 26344197]; SEC13 (IntAct) [PMID 28877994]; SEC16A (BioGRID) [PMID 27664236]; SEC23A (IntAct) [PMID 28877994]; SEC23B (IntAct) [PMID 28877994]; SEC24C (IntAct) [PMID 28877994]; SEH1L (IntAct) [PMID 28877994].
ACLY interacts with SEMA7A (IntAct) [PMID 28877994]; SEPHS1 (IntAct) [PMID 28877994]; SEPTIN2 (IntAct) [PMID 28877994]; SEPTIN7 (IntAct) [PMID 28877994]; SERPINH1 (IntAct) [PMID 28877994]; SET (IntAct) [PMID 28877994]; SETD1A (IntAct) [PMID 28877994]; SF1 (IntAct) [PMID 28877994]; SFPQ (IntAct) [PMID 28877994]; SGF29 (IntAct) [PMID 28877994]; SGTA (IntAct) [PMID 28877994]; SH3GL1 (IntAct) [PMID 28877994]; SH3KBP1 (IntAct) [PMID 28877994]; SHC1 (IntAct/BioGRID) [PMID 19380743, 31980649]; SHKBP1 (IntAct) [PMID 28877994]; SIPA1L3 (IntAct) [PMID 28877994]; SIRT2 (BioGRID) [PMID 23932781]; SIRT6 (BioGRID) [PMID 24169447]; SIRT7 (BioGRID) [PMID 22586326]; SLBP (IntAct) [PMID 28877994]; SLC16A11 (IntAct) [PMID 28666119]; SMC4 (BioGRID) [PMID 35831314]; SMN1 (IntAct) [PMID 28877994]; SMN2 (IntAct) [PMID 28877994]; SMTN (IntAct) [PMID 28877994].
ACLY interacts with SNAI1 (BioGRID) [PMID 29331416]; SNCA (BioGRID) [PMID 36634849]; SNRNP70 (IntAct) [PMID 28877994]; SNRPB (BioGRID) [PMID 35831314]; SNW1 (IntAct) [PMID 28877994]; SNX9 (IntAct) [PMID 28877994]; SORBS1 (IntAct) [PMID 28877994]; SORBS2 (IntAct) [PMID 28877994]; SPINT1 (IntAct) [PMID 28877994]; SPTAN1 (IntAct) [PMID 28877994]; SPTBN1 (IntAct) [PMID 28877994]; SQSTM1 (IntAct/BioGRID) [PMID 28877994, 33545068]; SRC (IntAct) [PMID 28877994]; SRRM2 (IntAct) [PMID 28877994]; SRRT (IntAct/BioGRID) [PMID 22863883, 28877994]; SSR1 (IntAct) [PMID 28877994]; STAU1 (BioGRID) [PMID 23125841, 36232890]; STIP1 (BioGRID) [PMID 26344197, 33239621, 35831314]; STOML2 (IntAct) [PMID 28877994]; STON2 (IntAct) [PMID 28877994]; STT3A (BioGRID) [PMID 35271311]; STXBP2 (BioGRID) [PMID 35831314]; SYVN1 (BioGRID) [PMID 32888949]; TAF1 (BIND) [PMID 12808131]; TAGLN (IntAct) [PMID 32774160].
ACLY interacts with TERF1 (BioGRID) [PMID 20811636]; TERF2 (BioGRID) [PMID 20811636]; TEX101 (IntAct/BioGRID) [PMID 30097533]; TFAP2C (IntAct) [PMID 24835590]; TFDP2 (BioGRID) [PMID 24981860]; TFE3 (IntAct/BioGRID) [PMID 17353931]; TGOLN2 (BioGRID) [PMID 35696571]; TIPARP (BioGRID) [PMID 35439318]; TNFRSF10D (IntAct) [PMID 17353931]; TNIP2 (BioGRID) [PMID 27609421]; TNPO3 (BioGRID) [PMID 35271311]; TOLLIP (BioGRID) [PMID 33545068]; TP53 (BioGRID) [PMID 32807901]; TRAF2 (BioGRID) [PMID 35831314]; TRAF6 (BioGRID) [PMID 36346305]; TRIM14 (BioGRID) [PMID 29053956]; TRIM25 (BioGRID) [PMID 24399297]; TRIM28 (BioGRID) [PMID 35831314]; TRIM33 (BioGRID) [PMID 36261009]; TRIM67 (BioGRID) [PMID 36215168]; TUBB (BioGRID) [PMID 27664236]; TUBB3 (BioGRID) [PMID 27664236]; TXNDC5 (BioGRID) [PMID 35831314]; UBC (BioGRID) [PMID 17550899, 23314748, 27182664]; UBE2M (BioGRID) [PMID 28581483].
ACLY interacts with UBE2O (BioGRID) [PMID 36273042]; UBR4 (BioGRID) [PMID 23932781, 27664236]; UFL1 (BioGRID) [PMID 32807901]; USP13 (BioGRID) [PMID 27892457]; USP14 (BioGRID) [PMID 35831314]; USP7 (BioGRID) [PMID 36243803]; VARS1 (BioGRID) [PMID 35831314]; VCP (BioGRID) [PMID 35562734]; VHL (IntAct) [PMID 17353931]; VIRMA (BioGRID) [PMID 29507755]; VTN (BioGRID) [PMID 24981860]; WARS1 (BioGRID) [PMID 35831314]; WDR5 (BioGRID) [PMID 35831314]; WWOX (BioGRID) [PMID 24550385]; ZDHHC5 (IntAct) [PMID 31402609]; ZNF746 (BioGRID) [PMID 25315684]; ZRANB1 (BioGRID) [PMID 35944360].